Compound: PD217949
Species: Homo sapiens
Database: Probes & Drugs

Targets (7):
- KMT2A (lysine methyltransferase 2A): biochemical pActivity 4.35
- SENP6 (SUMO specific peptidase 6): biochemical pActivity 5.09
- SENP8 (SUMO peptidase family member, NEDD8 specific): biochemical pActivity 4.34
- CASP6 (caspase 6): biochemical pActivity 4.56
- SENP7 (SUMO specific peptidase 7): biochemical pActivity 4.62
- TDP1 (tyrosyl-DNA phosphodiesterase 1): biochemical pActivity 4.05
- CASP3 (caspase 3): biochemical pActivity 5.45
